Organism: Homo sapiens
Source: LncTarD

Positively regulated targets (1):
- HIF1A (hypoxia inducible factor 1 subunit alpha): Ovarian cancer, cell proliferation(+);colony formation(+);apoptosis process(-); PMID 30988076

Regulator (lncRNA or gene): GEHT1
